# PMC6026208-41467 2018 4882 MOESM8 ESM.xlsx-MAPK3 knockdown-DIOPT Human Orthologs MAPK3

Organism: Homo sapiens
Source: Enrichr library Rummagene kinases
Set type: gene sets mined from supplementary tables of open-access papers
Resource: https://rummagene.com/

Genes (163):
AASDH, ABCG2, ABCG5, ACSS2, ADCY2, AGXT, AKR1B1, AKR1B10, AKR1B15, ALDH16A1, ALDH18A1, ALDH2, AMT, AMY1A, AMY1B, AMY1C, AMY2A, AMY2B, APOB, ARSI, ASIC2, ASL, ASPM, ASS1, ATIC,
ATOH8, ATP6V1D, BASP1, BCAT1, BDH1, CCDC63, CCNB3, CDC20, CDCA3, CDCA8, CDK1, CDO1, CENPE, CEP192, CFAP91, CLTRN, COX6A2, CPA2, CRYL1, CSAD, CYB561D1, CYP26A1, CYP3A5, CYP4V2, DAO,
DCXR, DHDH, DHRS11, DHTKD1, DNAAF6, DNAH11, DRC8, DRGX, DYTN, ECE1, EGR2, ELOVL4, EPPIN, EPPIN-WFDC6, FABP7, FASN, FGGY, FMO5, FRRS1, FSCN1, FSIP2, GALK2, GALM, GALR1, GALT,
GCAT, GCK, GGCT, GLIPR1L1, GNAL, GRINA, GRXCR1, GSTO1, HAO1, HDHD3, HGD, HOXA2, HPD, HPGD, HSD17B14, HSPA1A, HYI, INCENP, IPO4, KCNAB1, KCNAB2, KDM1B, KEL, KIF19, LIPA,
LIPN, LITAF, LRMDA, LRRC20, LYZL1, LYZL2, MAD2L1BP, MME, MTHFD1, MUC21, NDUFV1, NHERF2, NPC2, NR4A2, NUF2, OAT, ODAD4, PAH, PAICS, PGC, PGGHG, PHEX, PLA2G3, PRRX1, PSMC4,
PTER, PYCR1, RAB36, RCN1, RGN, RGS7BP, RIDA, RLBP1, ROM1, SAP18, SARDH, SATL1, SHH, SHMT1, SLC22A14, SLC25A15, SLC46A3, SLC6A9, SLC9B2, SMYD2, SOAT1, SORD, SPRY2, TALDO1, TBXAS1,
TEX9, TG, TKT, TLX3, TMLHE, TMPRSS12, TTC3, TTLL6, TTPA, TTPAL, UBE2L3, UBE2L5, UGT1A6

Study: PMC6026208
